nuclear lumen
Dictyostelium discoideum, Gene Ontology annotations

The volume enclosed by the nuclear inner membrane.

Identifier: GO:0031981
Parent terms: is a intracellular organelle lumen; part of nucleus
Child terms with annotated genes: nuclear exosome (RNase complex) (13); nuclear chromosome (64); nucleoplasm (187); nucleolus (219); nuclear matrix (6); nuclear periphery (4)
Aspect: cellular component
Further genes annotated only to more specific terms: 425
Evidence codes: IBA biological aspect of ancestor; IDA direct assay; IEA electronic annotation

Genes annotated directly (2):
- cycB (G2/M-specific cyclinB): located in, IDA (exists during mitotic prophase) PMID:39329697
- DDB_G0269676 (hypothetical protein): is active in, IBA

Genes annotated directly: located in, IEA (6):
- DDB_G0291328 (hypothetical protein)
- DDB_G0294609 (hypothetical protein)
- smc2 (structural maintenance of chromosome protein)
- gins2 (GINS complex subunit 2)
- DDB_G0278367 (hypothetical protein)
- snrpD1 (LSM domain-containing protein)
